# actin polymerization or depolymerization (GO:0008154)

Organism: Caenorhabditis elegans
Source: WormEnrichr library GO Biological Process GeneRIF
Set type: genes linked to the term through PubMed papers that mention both

Genes (31):
- unc-60 (Actin-depolymerizing factor 2)
- wve-1 (WH2 domain-containing protein;Wiskott-Aldrich syndrome protein family member)
- cas-2 (C-CAP/cofactor C-like domain-containing protein)
- unc-40 (Netrin receptor unc-40)
- slt-1 (Slit homolog 1 protein)
- epn-1 (ENTH domain-containing protein)
- gdi-1 (Rab GDP dissociation inhibitor)
- cas-1 (Adenylyl cyclase-associated protein;C-CAP/cofactor C-like domain-containing protein)
- fozi-1 (Formin-homology and zinc finger domains protein 1)
- ska-1 (SKA complex subunit 1)
- gsnl-1 (Gelsolin-like protein 1)
- unc-73 (CRAL-TRIO domain-containing protein;DH domain-containing protein;Rho guanine nucleotide exchange factor 26;Triple functional domain protein)
- ced-10 (Ras-related protein ced-10)
- mig-10 (Abnormal cell migration protein 10)
- crml-1 (CARMIL pleckstrin homology domain-containing protein)
- tmd-2 (Tropomodulin)
- cdc-42 (Cell division control protein 42 homolog)
- aipl-1 (Anaphase-promoting complex subunit 4-like WD40 domain-containing protein)
- arp-6 (Actin-like protein C08B11.6)
- dhc-3 (Dynein Heavy Chain)
- chc-1 (putative clathrin heavy chain 1)
- pfn-1 (Profilin-1)
- tth-1 (Thymosin beta)
- unc-87 (Protein unc-87)
- rad-51 (DNA repair protein RAD51 homolog)
- abi-1 (SH3 domain-containing protein)
- unc-6 (Netrin unc-6)
- mig-2 (Ras-related C3 botulinum toxin substrate 1;Signal recognition particle protein)
- erm-1 (Moesin/ezrin/radixin homolog 1)
- unc-78 (Actin-interacting protein 1)
- dapk-1 (Death-associated protein kinase dapk-1;non-specific serine/threonine protein kinase)
